# Dystrophic Fingernails

Organism: Homo sapiens
Source: Harmonizome dataset DisGeNET Gene-Phenotype Associations
Set type: phenotype
Association: gene-phenotype associations curated from genetic association studies
Measurement: genetic association by data aggregation from genome-wide association and other genetic association studies

The presence of misshapen or partially destroyed nail plates, often with accumulation of soft, yellow keratin between the dystrophic nail plate and nail bed, resulting in elevation of the nail plate. (Human Phenotype Ontology, HP_0008391)

Genes (27):
- GTF2H5 (general transcription factor IIH subunit 5)
- WNT10A (Wnt family member 10A)
- RUNX2 (RUNX family transcription factor 2)
- KRT74 (keratin 74)
- WNK1 (WNK lysine deficient protein kinase 1)
- RNF113A (ring finger protein 113A)
- MPLKIP (M-phase specific PLK1 interacting protein)
- GJA1 (gap junction protein alpha 1)
- TP63 (tumor protein p63)
- ERCC3 (ERCC excision repair 3, TFIIH core complex helicase subunit)
- MBTPS2 (membrane bound transcription factor peptidase, site 2)
- ERCC2 (ERCC excision repair 2, TFIIH core complex helicase subunit)
- COL7A1 (collagen type VII alpha 1 chain)
- STAT3 (signal transducer and activator of transcription 3)
- KRT14 (keratin 14)
- MAP2K2 (mitogen-activated protein kinase kinase 2)
- GJB2 (gap junction protein beta 2)
- ZBTB20 (zinc finger and BTB domain containing 20)
- SCN9A (sodium voltage-gated channel alpha subunit 9)
- RETREG1 (reticulophagy regulator 1)
- MAP2K1 (mitogen-activated protein kinase kinase 1)
- KIF1A (kinesin family member 1A)
- KRAS (KRas proto-oncogene, GTPase)
- NECTIN1 (nectin cell adhesion molecule 1)
- BRAF (B-Raf proto-oncogene, serine/threonine kinase)
- GTF2E2 (general transcription factor IIE subunit 2)
- GJB6 (gap junction protein beta 6)

Link: https://www.disgenet.org/browser/0/1/0/C3551426
